# cardiolipin biosynthesis I

Organism: Mus musculus
Source: MouseCyc, ConsensusPathDB

Genes (2):
Crls1, Pgs1
